beta-catenin destruction complex disassembly
Mus musculus, Gene Ontology annotations

The disaggregation of a beta-catenin destruction complex into its constituent components.

Identifier: GO:1904886
Synonyms: APC-Axin-1-beta-catenin complex disassembly; Axin-APC-beta-catenin-GSK3B complex disassembly; BDC disassembly; beta-catenin degradation complex disassembly; dissociation of beta-catenin degradation complex
Parent terms: is a protein-containing complex disassembly; part of canonical Wnt signaling pathway
Aspect: biological process
Evidence codes: IEA electronic annotation; ISO sequence orthology

Genes annotated directly (1):
- Smad7 (SMAD family member 7): involved in, IEA; ISO
